TF JmjC
Homo sapiens, Enrichr library Pfam InterPro Domains

Set type: genes whose proteins contain a domain or belong to a family
Resource: ftp://ftp.ebi.ac.uk/pub/databases/interpro/

Genes (22):
HR, HSPBAP1, IPR013129, JARID2, JMJD1C, JMJD4, JMJD6, KDM2A, KDM2B, KDM3B, KDM4A, KDM4B, KDM4C, KDM5A, KDM5B, KDM5C, KDM5D, KDM6A, KDM7A, PHF2, PHF8, UTY
